Organism: Rattus norvegicus
Source: miEAA, GO Annotations indirect mature

microRNAs (2):
- rno-miR-190a-5p
- rno-miR-27b-3p

microRNA set: endocytic vesicle (GO:0030139)
